Phenotype: Bowel urgency
Species: Homo sapiens
Database: Human Phenotype Ontology gene annotations
Description: A sudden, irresistible need to have a bowel movement.
Identifier: HP:0012701
Synonyms: Faecal urgency; Fecal urgency
Parent terms: is a Abnormal large intestine physiology

Genes with this phenotype in their diseases (2):
- ATRX (ATRX chromatin remodeler): Neuroendocrine tumor of stomach (ORPHA:100075, very rare)
- DSTYK (dual serine/threonine and tyrosine protein kinase): Autosomal recessive spastic paraplegia type 23 (ORPHA:101003, frequent)
